Organism: Homo sapiens
Source: miEAA, miRPathDB GO Biological process mature

microRNAs (8):
hsa-miR-106a-5p, hsa-miR-18a-5p, hsa-miR-200a-3p, hsa-miR-223-3p, hsa-miR-23a-3p, hsa-miR-29b-3p, hsa-miR-331-3p, hsa-miR-378a-3p

microRNA set: mRNA transcription
